# Atr-atrip dna damage-sensing kinase complex (ATR-ATRIP)

Organism: Drosophila melanogaster
Source: FlyBase gene groups

Members (2):
- mei-41 (meiotic 41)
- mus304 (mutagen-sensitive 304)

Identifier: FBgg0002117
